Relations of Homo sapiens LIME1 in curated interaction databases, through Pathway Commons

LIME1 interacts with AGR3 (IntAct/BioGRID) [PMID 32296183]; AIG1 (IntAct/BioGRID) [PMID 32296183]; AQP1 (IntAct/BioGRID) [PMID 32296183]; ARFGAP3 (IntAct/BioGRID) [PMID 32296183]; BNIP2 (IntAct/BioGRID) [PMID 32296183]; C14orf180 (IntAct/BioGRID) [PMID 32296183]; CALN1 (IntAct/BioGRID) [PMID 32296183]; CIAO2A (IntAct/BioGRID) [PMID 32296183]; CLN6 (IntAct/BioGRID) [PMID 32296183]; DDX39A (BioGRID) [PMID 32393512]; DPY19L1 (BioGRID) [PMID 33961781]; EGFL8 (IntAct/BioGRID) [PMID 26186194, 28514442, 33961781]; EMD (IntAct/BioGRID) [PMID 32296183]; FRMD8 (IntAct/BioGRID) [PMID 32296183]; GAD2 (IntAct/BioGRID) [PMID 32296183]; GOSR2 (IntAct/BioGRID) [PMID 32296183]; GPX1 (BioGRID) [PMID 33961781]; GRB2 (BioGRID/HPRD) [PMID 16249387, 19879355]; HPCAL1 (BioGRID) [PMID 33961781]; HSPA1A (BioGRID) [PMID 33961781]; HSPA1B (BioGRID) [PMID 33961781]; HSPA2 (BioGRID) [PMID 33961781]; HSPA6 (BioGRID) [PMID 33961781]; HSPA7 (BioGRID) [PMID 33961781]; HSPA8 (BioGRID) [PMID 33961781].
LIME1 interacts with HSPA9 (BioGRID) [PMID 33961781]; IDE (IntAct/BioGRID) [PMID 28514442]; LCK (HPRD) [PMID 14610044]; LHFPL5 (IntAct/BioGRID) [PMID 32296183]; LPAR3 (IntAct/BioGRID) [PMID 32296183]; LYN (HPRD) [PMID 16249387]; MAN2B2 (IntAct/BioGRID) [PMID 32296183]; MEST (IntAct/BioGRID) [PMID 32296183]; MIEF2 (IntAct/BioGRID) [PMID 32296183]; NAPA (BioGRID) [PMID 33961781]; NDRG4 (IntAct/BioGRID) [PMID 32296183]; NINJ1 (IntAct/BioGRID) [PMID 32296183]; PBX3 (IntAct/BioGRID) [PMID 32296183]; PKMYT1 (IntAct/BioGRID) [PMID 32296183]; PLCG2 (HPRD) [PMID 16249387]; PNPO (IntAct/BioGRID) [PMID 32296183]; PPP3R1 (BioGRID) [PMID 33961781]; PTPN9 (IntAct/BioGRID) [PMID 32296183]; RTP2 (IntAct/BioGRID) [PMID 32296183]; SEC22C (IntAct/BioGRID) [PMID 32296183]; SLC41A2 (IntAct/BioGRID) [PMID 32296183]; SNAP47 (IntAct/BioGRID) [PMID 32296183]; SNX1 (IntAct/BioGRID) [PMID 32296183]; STX6 (IntAct/BioGRID) [PMID 32296183]; STX7 (IntAct/BioGRID) [PMID 32296183].
LIME1 interacts with TBRG4 (IntAct/BioGRID) [PMID 32296183]; TMBIM6 (IntAct/BioGRID) [PMID 32296183]; TMEM143 (IntAct/BioGRID) [PMID 32296183]; TMEM243 (IntAct/BioGRID) [PMID 32296183]; TMEM74 (IntAct/BioGRID) [PMID 32296183]; TMEM86B (IntAct/BioGRID) [PMID 32296183]; TMEM97 (IntAct/BioGRID) [PMID 32296183]; TOP3B (BioGRID) [PMID 35748872]; TRAF3IP3 (IntAct/BioGRID) [PMID 32296183]; TRAF7 (IntAct/BioGRID) [PMID 26186194, 28514442, 33961781]; UNC93B1 (IntAct/BioGRID) [PMID 32296183]; UPK2 (IntAct/BioGRID) [PMID 32296183]; ZFPL1 (IntAct/BioGRID) [PMID 32296183]; ZYG11B (BioGRID) [PMID 33961781].